Organism: Danio rerio
Source: ZFIN single-gene phenotypes, by affected structure or process (part 13 of 15)
Aspect: zebrafish anatomy
Further genes annotated only to more specific terms: 4075

Genes whose perturbation gives this phenotype, continued:
- cryaba: (decreased mobility) WT + MO1-cryaba ZDB-PUB-150414-8
- fermt2: (decreased size) WT + MO1-fermt2 ZDB-PUB-080124-8; (paralysed) WT + MO1-fermt2 ZDB-PUB-080124-8; (decreased size) WT + MO2-fermt2 ZDB-PUB-080124-8
- unm_tft75: (dead) unm_tft75<tft75/tft75> (AB) ZDB-PUB-110119-23
- unm_tft7: (dead) unm_tft7<tft7/tft7> (AB) ZDB-PUB-110119-23
- vtg2: (viability) vtg2<inr103/inr103> ZDB-PUB-231102-9; (decreased amount) vtg2<inr103/inr103> ZDB-PUB-231102-9
- dpp9: (decreased amount) dpp9<imb8/imb8> (AB) ZDB-PUB-220920-24; (increased amount) dpp9<imb8/imb8> (AB) ZDB-PUB-220920-24; (decreased weight) dpp9<imb8/imb8> (AB) ZDB-PUB-220920-24; 3 more
- cxcr3.3: (decreased amount) cxcr3.3<ibl50/ibl50> (AB/TL) ZDB-PUB-190919-9; (macrophage increased amount) cxcr3.3<ibl50/ibl50>; ump2Tg (AB/TL) ZDB-PUB-190919-9
- thoc1: (increased amount) s356tTg + CRISPR1-thoc1 ZDB-PUB-200811-9
- nanog: (decreased amount) nanog<ihb98/ihb98> ZDB-PUB-200724-27; (increased amount) nanog<m1435/m1435> ZDB-PUB-171204-8; (dorsalized) nanog<ihb97/ihb97> ZDB-PUB-200724-27; 27 more
- bbs5: (anterior-posterior axis decreased length) WT + MO1-bbs5 ZDB-PUB-131205-1
- unm_th242d: (shape) unm_th242d<th242d> ZDB-PUB-060503-2; (bent) unm_th242d<th242d/th242d> ZDB-PUB-970210-11; (decreased length) unm_th242d<th242d> ZDB-PUB-060503-2; 1 more
- kif5ba: (wholly ventralized) kif5ba<ae11/ae11> (AB) ZDB-PUB-150809-7; (lacks all parts of type notochord) kif5ba<ae11/ae11> (AB) ZDB-PUB-150809-7; (lacks all parts of type notochord) kif5ba<ae12/ae12> (AB) ZDB-PUB-150809-7; 4 more
- prickle1b: (medial-lateral axis increased length) vu234Tg + MO1-prickle1b ZDB-PUB-190206-15; (anterior-posterior axis decreased length) vu234Tg + MO1-prickle1b ZDB-PUB-190206-15
- rax: (lacks all parts of type eye) rx3<s399/s399> ZDB-PUB-191112-4; (increased distribution) rx3<t25327/t25327>; ka404Tg ZDB-PUB-161215-20
- camk2n2a: (decreased length) WT + MO1-camk2n2a + MO4-tp53 ZDB-PUB-101011-53
- nop14 (NOP14 nucleolar protein homolog (yeast)): (quality) nop14<hi63Tg> ZDB-PUB-060503-2
- col1a2 (collagen, type I, alpha 2): (decreased length) col1a2<dmh15/+> ZDB-PUB-180808-7; (decreased amount) col1a2<ca108/+> ZDB-PUB-201027-17; (morphology) col1a2<sa17981/sa17981> ZDB-PUB-180808-7; 2 more
- gata4: (increased amount) gata4<wcm6/wcm6> ZDB-PUB-200626-2; (increased amount) gata4<wcm5/wcm5> ZDB-PUB-200626-2
- megf10: (circling) WT + MO4-megf10 ZDB-PUB-120301-21; (circling) WT + MO1-megf10 ZDB-PUB-120301-21; (circling) WT + MO3-megf10 ZDB-PUB-120301-21; 3 more
- apobb.1 (apolipoprotein Bb, tandem duplicate 1): (lacks all parts of type optic chiasm) AB + MO1-apobb.1 ZDB-PUB-101115-20; (lacks all parts of type optic chiasm) AB + MO2-apobb.1 ZDB-PUB-101115-20; (decreased amount) apobb.1<wz25/wz25> ZDB-PUB-210709-9; 1 more
- dyrk3 (dual specificity tyrosine phosphorylation regulated kinase 3): (decreased amount) WT + MO1-dyrk3 ZDB-PUB-170712-6
- srpra: (deformed) i114Tg + CRISPR1-srpra (TU) ZDB-PUB-221018-35
- stx4: (decreased size) AB/TU + MO1-stx4 ZDB-PUB-221115-8; (decreased size) AB/TU + MO2-stx4 ZDB-PUB-221115-8
- pld1b: (anterior-posterior axis curved) pld1b<sa1311/sa1311> (TL) ZDB-PUB-120207-1
- suz12a: (viability) sd2Tg; y1Tg + MO1-suz12a ZDB-PUB-050818-2
- cdkn1a: (decreased amount) WT + MO1-cdkn1a ZDB-PUB-190223-9
- faa: (shape) faa<m249> (AB) ZDB-PUB-060503-2; (shape) faa<m83> (AB) ZDB-PUB-060503-2
- fbxo32: (decreased mobility) WT + MO3-fbxo32 ZDB-PUB-160204-3
- etf1b: (decreased size) WT + MO1-etf1b ZDB-PUB-151109-1; (morphology) WT + MO1-etf1b ZDB-PUB-151109-1
- gper1: (absent) gper1<zf2223/zf2223> ZDB-PUB-190115-8; (decreased amount) gper1<zf2223/zf2223> ZDB-PUB-190115-8; (decreased length) gper1<ulg080/ulg080> (AB) ZDB-PUB-240820-6; 1 more
- stat3: (decreased length) stat3<stl27/stl27> ZDB-PUB-170222-3; (decreased amount) stat3<stl27/stl27> ZDB-PUB-170222-3; (increased amount) stat3<ia23/ia23> ZDB-PUB-200530-6; 16 more
- tbx2a: (axis curved) WT + MO5-tbx2a ZDB-PUB-131119-6; (axis curved) WT + MO3-tbx2a ZDB-PUB-131119-6; (axis curved) WT + MO4-tbx2a ZDB-PUB-131119-6
- nup88: (curved ventral) nup88<sa2206/sa2206> (AB) ZDB-PUB-181215-9; (anterior-posterior axis increased length) nup88<sa2206/sa2206> (TL) ZDB-PUB-120207-1; (decreased amount) nup88<sa2206/sa2206> (AB) ZDB-PUB-181215-9; 1 more
- ripor2: (refractivity) AB + MO4-ripor2 ZDB-PUB-140513-236; (refractivity) AB + MO3-ripor2 ZDB-PUB-140513-236; (dead) AB + MO3-ripor2 ZDB-PUB-140513-236; 1 more
- dhcr7: (decreased length) dhcr7<oi14/oi14> ZDB-PUB-240417-4
- phox2a: (dead) phox2a<m810> ZDB-PUB-990416-2; (dead) phox2a<m811/m811> ZDB-PUB-990416-2; (dead) phox2a<m812/m812> ZDB-PUB-990416-2
- smarcd1: (apoptotic) WT + MO3-smarcd1 ZDB-PUB-151109-1; (decreased size) WT + MO3-smarcd1 ZDB-PUB-151109-1
- usp39: (decreased size) AB + MO1-usp39 ZDB-PUB-100105-30
- nbl1: (decreased length) WT + MO2-nbl1 ZDB-PUB-090330-11
- nrl: (increased amount) nrl<ua5009/ua5009> ZDB-PUB-240124-5; (decreased amount) nrl<ua5009/ua5009> ZDB-PUB-240124-5
- dact2: (decreased length) AB + MO1-dact2 ZDB-PUB-200527-12; (decreased size) WT + MO1-dact2 ZDB-PUB-041115-3; (decreased length) AB + MO5-dact2 ZDB-PUB-200527-12; 1 more
- cactin: (bent) WT + MO1-cactin ZDB-PUB-100330-40; (decreased length) WT + MO1-cactin ZDB-PUB-100330-40; (viability) WT + MO1-cactin ZDB-PUB-100330-40
- atf5b: (decreased amount) AB + MO1-atf5b ZDB-PUB-220302-21; (increased amount) AB + MO1-atf5b ZDB-PUB-220302-21
- cld: (cell opaque) cld<p40atuza/p40atuza> ZDB-PUB-200422-61; (transparent) cld<zf249/zf249> (AB) ZDB-PUB-110816-6
- arc: (shape) arc<a3> (AB) ZDB-PUB-060503-2
- slc12a10.2: (decreased life span) slc12a10.2<ihb342/ihb342> ZDB-PUB-181206-10; (dead) slc12a10.2<ihb342/ihb342> ZDB-PUB-181206-10; (increased amount) AB + MO1-slc12a10.2 ZDB-PUB-150904-13; 1 more
- smarca2: (morphology) WT + MO1-smarca2 ZDB-PUB-190406-11; (decreased life span) WT + MO2-smarca2 ZDB-PUB-190406-11; (decreased life span) WT + MO1-smarca2 ZDB-PUB-190406-11; 3 more
- unm_te252: (decreased mobility) unm_te252<te252/te252> ZDB-PUB-970210-34
- gnl3l: (dead) gnl3l<hi1437Tg/hi1437Tg> ZDB-PUB-131218-11; (decreased size) gnl3l<hi1437Tg/hi1437Tg> ZDB-PUB-131218-11; (cytosolic ribosome decreased amount) gnl3l<hi1437Tg/hi1437Tg> ZDB-PUB-131218-11
- sgcb: (absent) sgcb<ia402/ia402> ZDB-PUB-230827-52
- zmiz1a: (increased amount) zmiz1a<una4/una4> ZDB-PUB-210829-11; (decreased amount) zmiz1a<una4/una4> ZDB-PUB-210829-11; (viability) zmiz1a<una4/una4> ZDB-PUB-210829-11; 2 more
- tyrp1a: (lacks parts or has fewer parts of type melanocyte) tyrp1a<dtva6/dtva6> (TU) ZDB-PUB-140604-4
- unm_m679: (shape) unm_m679<m679> (AB) ZDB-PUB-060503-2
- tnnc1a: (increased amount) tnnc1a<az5/az5> ZDB-PUB-171007-6; (increased amount) tnnc1a<az6/az6> ZDB-PUB-171007-6
- ldb3a: (anterior-posterior axis decreased length) WT + MO1-ldb3a ZDB-PUB-060921-23; (decreased mobility) WT + MO1-ldb3a ZDB-PUB-150414-8
- gata6 (GATA binding protein 6): (dead) gata6<wcm7/wcm7> ZDB-PUB-200626-2
- ssbp1: (decreased amount) WT + MO3-ssbp1 ZDB-PUB-190925-15; (viability) WT + CRISPR1-ssbp1 ZDB-PUB-190925-15
- smad3b: (anterior-posterior axis shortened) ia16Tg + MO3-smad3b ZDB-PUB-141007-1; (anterior-posterior axis curved) ia16Tg + MO3-smad3b ZDB-PUB-141007-1; (decreased length) WT + MO1-smad3b ZDB-PUB-071129-9; 3 more
- way: (movement behavioral quality) way<ta51x/ta51x> ZDB-PUB-970210-34; (viability) way<ta51x/ta51x> ZDB-PUB-970210-34; (lethal (sensu genetics)) way<ta51x/ta51x> ZDB-PUB-060503-2; 3 more
- smc3: (lethal (sensu genetics)) WT + MO1-smc3 ZDB-PUB-141108-5; (deformed) AB + MO1-smc3 ZDB-PUB-111114-19; (morphology) AB + MO2-smc3 ZDB-PUB-061108-9; 7 more
- fhl1a: (curved) WT + MO1-fhl1a ZDB-PUB-130312-7; (curved) WT + MO2-fhl1a ZDB-PUB-130312-7; (decreased amount) AB + MO1-fhl1a + MO2-fhl1a ZDB-PUB-180310-7; 4 more
- tpo: (increased amount) tpo<zf3605/zf3605> (TU) ZDB-PUB-220405-2; (glucose increased amount) tpo<zf3605/zf3605> (TU) ZDB-PUB-220405-2; (glucose homeostasis decreased process quality) tpo<zf3605/zf3605> (TU) ZDB-PUB-220405-2; 3 more
- foxj1b: (decreased amount) foxj1b<sq5719/sq5719> ZDB-PUB-240126-5
- lmna: (increased amount) lmna<ot300/ot300> ZDB-PUB-211003-3; (decreased amount) lmna<ot300/ot300> ZDB-PUB-211003-3
- vrk2: (decreased amount) vrk2<oi4/oi4> ZDB-PUB-220202-13; (increased amount) vrk2<oi4/oi4> ZDB-PUB-220202-13
- nos1: (increased speed) WT + MO1-nos1 ZDB-PUB-101222-37; (decreased amount) nos1<sh336/sh336> ZDB-PUB-170928-4
- apoa2: (deformed) WT + MO1-apoa2 ZDB-PUB-110110-39; (anterior-posterior axis increased length) WT + MO1-apoa2 ZDB-PUB-110110-39; (anterior-posterior axis increased length) WT + MO2-apoa2 ZDB-PUB-110110-39; 1 more
- ist1: (increased curvature) AB + MO1-ist1 ZDB-PUB-130816-26; (decreased mobility) AB + MO1-ist1 ZDB-PUB-130816-26
- sall4: (decreased amount) WT + MO1-sall4 ZDB-PUB-170618-6
- unm_tk34b: (viability) unm_tk34b<tk34b/tk34b> ZDB-PUB-970210-34; (edematous) unm_tk34b<tk34b/tk34b> ZDB-PUB-970210-34; (immobile) unm_tk34b<tk34b/tk34b> ZDB-PUB-970210-34
- mymk: (decreased width) mymk<oz17/oz17> ZDB-PUB-200403-48; (absent) mymk<oz17/oz17> ZDB-PUB-200403-48; (decreased weight) mymk<cl201/cl201> (AB) ZDB-PUB-170707-4; 3 more
- mespaa (mesoderm posterior aa): (necrotic) WT + MO1-mespaa ZDB-PUB-071210-9
- tubg1: (morphology) WT + MO1-tubg1 ZDB-PUB-181115-8; (cytoplasm decreased amount) WT + MO1-tubg1 ZDB-PUB-181115-8; (shape) tubg1<hi3785Tg> ZDB-PUB-060503-2
- slc16a2: (decreased amount) slc16a2<biu4/biu4> ZDB-PUB-220311-20; (optomotor response decreased process quality) slc16a2<biu19/biu19> ZDB-PUB-220311-20; (curved) WT + MO3-slc16a2 ZDB-PUB-140513-223; 13 more
- paf1: (absent) paf1<z24/z24> ZDB-PUB-191201-2
- cfap53: (anterior-posterior axis curved) WT + MO1-cfap53 ZDB-PUB-141217-15; (anterior-posterior axis curved) WT + MO2-cfap53 ZDB-PUB-141217-15
- gria3a: (dead) WT + CRISPR1-gria3a ZDB-PUB-130211-4; (morphology) WT + CRISPR1-gria3a ZDB-PUB-130211-4
- bdnf: (decreased amount) mde4Tg + MO1-bdnf (AB) ZDB-PUB-200518-14; (decreased amount) WT + MO2-bdnf ZDB-PUB-180823-5; (decreased amount) bdnf<fds1/+> (AB) ZDB-PUB-220330-3; 2 more
- exosc3: (viability) WT + MO1-exosc3 ZDB-PUB-180825-7; (dead) WT + MO2-exosc3 ZDB-PUB-120503-11; (movement quality) WT + MO1-exosc3 ZDB-PUB-120503-11; 2 more
- cdk6: (lacks all parts of type swim bladder) cdk6<umb9/umb9> ZDB-PUB-190215-15
- lrp5: (decreased amount) WT + MO5-lrp5 + MO6-lrp5 ZDB-PUB-170706-7; (viability) lrp5<biu102/biu102> (AB) ZDB-PUB-220921-10; (decreased life span) lrp5<biu102/biu102> (AB) ZDB-PUB-220921-10
- sno: (anterior-posterior axis decreased length) sno<m672/m672> (AB) ZDB-PUB-970210-10; (decreased length) sno<m672> (AB) ZDB-PUB-060503-2; (decreased length) sno<m563> (AB) ZDB-PUB-060503-2; 1 more
- cpa6: (decreased amount) WT + MO1-cpa6 ZDB-PUB-160407-3
- grin2bb: (decreased amount) grin2bb<sbu311/sbu311> ZDB-PUB-220924-1
- hpf1: (increased curvature) AB + MO2-hpf1 ZDB-PUB-180321-3; (increased curvature) AB + MO1-hpf1 ZDB-PUB-180321-3
- cldn7b: (increased curvature) TU + MO1-cldn7b ZDB-PUB-191231-30
- vps50: (anterior-posterior axis decreased length) AB + MO1-vps50 ZDB-PUB-190305-3; (anterior-posterior axis increased curvature) AB + MO1-vps50 ZDB-PUB-190305-3
- sema6ba: (decreased length) WT + CRISPR2-sema6ba + CRISPR3-sema6ba ZDB-PUB-200403-65; (apoptotic process increased occurrence) WT + CRISPR2-sema6ba + CRISPR3-sema6ba ZDB-PUB-200403-65
- mir194a: (anterior-posterior axis bent) AB + MO1-mir194a ZDB-PUB-180324-11
- atp6v1b2b: (decreased length) AB + MO1-atp6v1b2 ZDB-PUB-190702-1
- rps15a: (quality) rps15a<hi2649Tg> ZDB-PUB-060503-2; (viability) rps15a<hi2649Tg/hi2649Tg> ZDB-PUB-040708-1; (decreased size) rps15a<hi2649Tg/+> (AB/TU) ZDB-PUB-090106-5
- sdhb: (decreased life span) sdhb<rmc200/rmc200> (AB) ZDB-PUB-211025-32; (aspartate decreased amount) sdhb<rmc200/rmc200> (AB) ZDB-PUB-201120-54; (asparagine decreased amount) sdhb<rmc200/rmc200> (AB) ZDB-PUB-201120-54; 5 more
- pdcd2 (programmed cell death 2): (circulating cell lacks parts or has fewer parts of type blood cell) WT + MO2-pdcd2 ZDB-PUB-120718-38
- pdcl3: (decreased amount) y1Tg + MO1-pdcl3 ZDB-PUB-150611-8
- maoa: (decreased amount) mao<sa31732/sa31732> ZDB-PUB-211214-12; (decreased amount) mao<sa31732/+> ZDB-PUB-211214-12; (increased amount) mao<sa31732/sa31732> ZDB-PUB-211214-12; 1 more
- esrrgb (estrogen related receptor gamma b): (decreased length) WT + MO2-esrrgb ZDB-PUB-140513-127; (decreased length) WT + MO1-esrrgb ZDB-PUB-140513-127
- col22a1: (viability) col22a1<zf3608/zf3608> (AB/TU) ZDB-PUB-220315-14; (decreased amount) col22a1<zf3608/zf3608> (AB/TU) ZDB-PUB-220315-14; (semi-viable) col22a1<zf3608/zf3608> (AB/TU) ZDB-PUB-220315-14; 1 more
- nr2e3: (absent) nr2e3<zf3130/zf3130> ZDB-PUB-190127-20
- spa17: (anterior-posterior axis curved) AB + MO1-spa17 ZDB-PUB-140821-3
- gnav1: (increased amount) gnav1<uk10/uk10> (AB/TU) ZDB-PUB-240511-4; (biomineral tissue development decreased process quality) gnav1<uk10/uk10> (AB/TU) ZDB-PUB-240511-4; (calcium(2+) decreased amount) gnav1<uk10/uk10> (AB/TU) ZDB-PUB-240511-4; 5 more
- lamc1: (lethal (sensu genetics)) lamc1<tm89/tm89> ZDB-PUB-060503-2; (decreased length) lamc1<hi3890Tg> ZDB-PUB-060503-2; (decreased length) lamc1<hi3890Tg/hi3890Tg> ZDB-PUB-070614-11; 30 more
- xpr1b: (decreased size) xpr1b<st87/+>; xpr1b<st89/+> ZDB-PUB-140917-11; (dead) xpr1b<st87/+>; xpr1b<st89/+> ZDB-PUB-140917-11
- nat10: (decreased length) AB + CRISPR1-nat10 ZDB-PUB-240222-15; (viability) AB + CRISPR1-nat10 ZDB-PUB-240222-15; (decreased amount) AB + CRISPR1-nat10 ZDB-PUB-240222-15; 2 more
- unm_tft130: (dead) unm_tft130<tft130/tft130> (AB) ZDB-PUB-110119-23
- c2cd4a (C2 calcium dependent domain containing 4A): (decreased amount) c2cd4a<ulg065/ulg065> ZDB-PUB-210126-14
- snrnp70 (small nuclear ribonucleoprotein 70 (U1)): (viability) snrnp70<hi3018aTg/hi3018aTg> ZDB-PUB-040708-1; (morphology) ml2Tg + MO1-snrnp70 ZDB-PUB-150305-5; (decreased length) ml2Tg + MO1-snrnp70 ZDB-PUB-150305-5
- spok: (circling) spok<tc311/tc311> ZDB-PUB-970210-34; (lethal (sensu genetics)) spok<tc311/tc311> ZDB-PUB-060503-2; (unbalanced) spok<tc311/tc311> ZDB-PUB-970210-34
- tardbpa (TAR DNA binding protein a): (anterior-posterior axis decreased length) WT + MO1-tardbpa ZDB-PUB-170505-3
- bll: (shape) bll<cm2> ZDB-PUB-060503-2
- nr2f2: (dead) nr2f2<sud23/sud23> ZDB-PUB-240124-11
- syngap1b: (dead) WT + MO1-syngap1b ZDB-PUB-150418-11
- lztr1 (leucine zipper like post translational regulator 1): (semi-viable) lztr1<zf3274/zf3274> (AB) ZDB-PUB-191231-11
- unm_tm126: (bent) unm_tm126<tm126> ZDB-PUB-060503-2
- mrps18b: (decreased life span) WT + MO1-mrps18b ZDB-PUB-200624-6; (morphology) WT + MO1-mrps18b ZDB-PUB-200624-6; (decreased size) mrps18b<xu0425Gt/xu0425Gt> (WIK) ZDB-PUB-130110-7
- naa10: (decreased pigmentation) WT + MO2-naa10 ZDB-PUB-150808-2; (decreased length) WT + MO1-naa10 ZDB-PUB-150808-2; (decreased length) WT + MO2-naa10 ZDB-PUB-150808-2; 4 more
- gnptab: (decreased amount) gnptab<ga1/ga1> ZDB-PUB-201020-13; (decreased amount) gnptab<ga2/ga2> ZDB-PUB-201020-13; (decreased amount) gnptab<ga3/ga3> ZDB-PUB-201020-13; 5 more
- jnr: (curved ventral) jnr<m304> (AB) ZDB-PUB-990105-3; (shape) jnr<m304> (AB) ZDB-PUB-060503-2
- slc6a7: (embryo development delayed) WT + MO1-slc6a7 ZDB-PUB-220726-27
- rpl35a (ribosomal protein L35a): (decreased length) AB + MO1-rpl35a ZDB-PUB-140317-34
- kdm6bb: (increased amount) WT + MO5-kdm6bb ZDB-PUB-180130-15; (cell decreased amount) WT + MO6-kdm6bb ZDB-PUB-180130-15; (cell decreased amount) WT + MO5-kdm6bb ZDB-PUB-180130-15; 3 more
- pep: (viability) pep<th204a/th204a> ZDB-PUB-970210-32; (lethal (sensu genetics)) pep<tl23/tl23> ZDB-PUB-060503-2; (lethal (sensu genetics)) pep<th204a/th204a> ZDB-PUB-060503-2; 1 more
- plekhg5a: (decreased length) WT + MO1-plekhg5a + MO4-tp53 ZDB-PUB-100910-23; (viability) WT + MO1-plekhg5a ZDB-PUB-100910-23; (decreased length) WT + MO1-plekhg5a ZDB-PUB-100910-23; 1 more
- ddx52: (decreased length) ddx52<as60/as60> (EKW) ZDB-PUB-210730-13
- hspb7: (curved ventral) WT + MO3-hspb7 ZDB-PUB-131119-28; (malformed) WIK + CRISPR2-hspb7 ZDB-PUB-220514-8; (malformed) WIK + CRISPR1-hspb7 + CRISPR2-hspb7 + CRISPR3-hspb7 ZDB-PUB-220514-8
- mkxa: (curved) WT + MO1-mkxa + MO4-tp53 ZDB-PUB-140513-4; (anterior-posterior axis decreased length) WT + MO1-mkxa + MO4-tp53 ZDB-PUB-140513-4; (anterior-posterior axis decreased length) AB + MO1-mkxa + MO4-tp53 ZDB-PUB-140513-4; 1 more
- atg13: (dead) atg13<fci500/fci500> ZDB-PUB-211029-5; (increased amount) atg13<fci500/fci500> ZDB-PUB-211029-5; (decreased length) atg13<fci500/fci500> ZDB-PUB-211029-5; 2 more
- ptena: (anterior-posterior axis decreased length) WT + MO1-ptena ZDB-PUB-050930-12
- zhi: (decreased length) zhi<m315/m315> (AB) ZDB-PUB-970210-31
- basp1 (brain abundant, membrane attached signal protein 1): (increased amount) basp1<zf3438/zf3438>; zn10Tg ZDB-PUB-210428-19; (decreased life span) basp1<zf3438/zf3438>; zn10Tg ZDB-PUB-210428-19
- apc: (spatial pattern) apc<hu745/hu745> ZDB-PUB-180314-2; (decreased amount) TU + MO3-apc ZDB-PUB-170412-6; (increased amount) TU + MO3-apc ZDB-PUB-170412-6; 11 more
- itchb: (decreased length) WT + MO2-itchb + MO4-tp53 ZDB-PUB-141105-1
- hif1aa: (decreased amount) hif1aa<bns89/bns89> ZDB-PUB-170520-2
- hsp70l: (decreased amount) WT + MO1-hsp70l ZDB-PUB-140513-54
- chrna1: (lethal (sensu genetics)) chrna1<b107/b107> (AB) ZDB-PUB-060503-2; (immobile) chrna1<tk48d/tk48d> ZDB-PUB-970210-34; (paralysed) chrna1<b107/b107> (AB) ZDB-PUB-961014-1246; 2 more
- sox9b: (decreased thickness) sox9b<fh313/fh313> ZDB-PUB-120702-40; (decreased life span) sox9b<fh313/fh313> ZDB-PUB-120430-10; (decreased size) sox9b<fh313/fh313> ZDB-PUB-120430-10; 1 more
- ctr9: (curved ventral) ctr9<la961/la961> (AB) ZDB-PUB-110316-17; (decreased length) AB + CRISPR1-ctr9 + CRISPR2-ctr9 + CRISPR3-ctr9 ZDB-PUB-220622-40; (curved ventral) WT + MO1-ctr9 ZDB-PUB-110316-17
- cpn1: (decreased amount) TL + MO3-cpn1 ZDB-PUB-170514-3
- pex2: (dead) pex2<gf2/gf2> (RW) ZDB-PUB-210522-2; (decreased life span) pex2<gf1/gf1> (RW) ZDB-PUB-210522-2; (increased amount) pex2<gf2/gf2> (RW) ZDB-PUB-210522-2; 3 more
- ddx11: (decreased length) WT + MO1-ddx11 ZDB-PUB-150620-6; (decreased length) WT + MO2-ddx11 ZDB-PUB-150620-6
- unm_tf206: (shape) unm_tf206<tf206/tf206> ZDB-PUB-970210-25; (shape) unm_tf206<tf206> ZDB-PUB-060503-2
- kcnh6a (potassium voltage-gated channel subfamily H member 6a): (decreased length) kcnh6a<tb218/tb218> ZDB-PUB-100625-24; (semi-viable) kcnh6a<m230/m230> ZDB-PUB-080309-4; (lethal (sensu genetics)) kcnh6a<s213/s213> ZDB-PUB-070711-4; 1 more
- gdpd5b: (anterior-posterior axis decreased length) WT + MO1-gdpd5b ZDB-PUB-171206-2
- vcp: (absent) vcp<ulm105/ulm105> ZDB-PUB-220625-16; (increased amount) vcp<ulm105/ulm105> ZDB-PUB-220625-16; (absent) WT + MO3-vcp ZDB-PUB-180717-4; 8 more
- tardbpb: (decreased amount) WT + MO1-tardbpb ZDB-PUB-210128-18; (anterior-posterior axis decreased length) tardbpb<fh301/fh301> ZDB-PUB-170505-3; (decreased weight) tardbpb<fh301/fh301> (AB) ZDB-PUB-130309-7; 2 more
- nr4a2a: (decreased amount) nr4a2a<ot511/ot511>; ot80Tg ZDB-PUB-241014-1
- cct7: (decreased amount) AB + MO1-cct7 ZDB-PUB-210316-11
- wsh: (lethal (sensu genetics)) wsh<tg248a/tg248a> ZDB-PUB-060503-2; (lethal (sensu genetics)) wsh<tr255/tr255> ZDB-PUB-060503-2; (viability) wsh<tm132e/tm132e> ZDB-PUB-970210-32; 5 more
- rpl7: (quality) rpl7<hi1061Tg> ZDB-PUB-060503-2; (decreased size) rpl7<hi1061Tg/+> (AB/TU) ZDB-PUB-090106-5
- ifl: (curved ventral) ifl<m786> (AB) ZDB-PUB-990105-3; (shape) ifl<m786> (AB) ZDB-PUB-060503-2
- pks1: (mitochondrion decreased amount) pks1<cru101/cru101> (AB) ZDB-PUB-190412-9; (lacks parts or has fewer parts of type otolith) pks1<jj149/jj149> (AB) ZDB-PUB-190412-9; (lacks parts or has fewer parts of type otolith) pks1<cru101/cru101> (AB) ZDB-PUB-190412-9; 1 more
- flna: (increased amount) flna<re33/+> (TL) ZDB-PUB-220819-11; (increased amount) flna<re33/re33> (TL) ZDB-PUB-220819-11; (decreased amount) flna<re33/re33> (TL) ZDB-PUB-220819-11; 1 more
- bbs4: (anterior-posterior axis decreased length) WT + MO1-bbs4 ZDB-PUB-051214-11; (anterior-posterior axis decreased length) WT + MO4-bbs4 ZDB-PUB-140513-226; (anterior-posterior axis decreased length) WT + MO1-bbs4 ZDB-PUB-060412-8; 4 more
- smad2: (decreased amount) TU + MO2-smad2 ZDB-PUB-110628-14; (decreased length) WT + MO1-smad2 ZDB-PUB-071129-9; (increased curvature) WT + MO1-smad2 ZDB-PUB-071129-9; 5 more
- cdc6: (increased amount) cdc6<tsu4305/tsu4305> ZDB-PUB-171007-1; (curved) cdc6<tsu4305/tsu4305> ZDB-PUB-171007-1; (curved) cdc6<tsu4305/+> + MO1-cdc6 ZDB-PUB-171007-1; 10 more
- boc: (lethal (sensu genetics)) boc<ty54z/ty54z> ZDB-PUB-060503-2; (curved) boc<co24/co24>; vu12Tg/vu12Tg ZDB-PUB-210601-15; (curved) boc<ty54z/+>; boc<co24/+>; vu12Tg/vu12Tg ZDB-PUB-210601-15
- pgrmc1: (decreased female fertility) pgrmc1<ecu4/ecu4> ZDB-PUB-181016-9
- kif11: (bent) kif11<hi3112aTg> ZDB-PUB-060503-2; (bent) kif11<hi486Tg> ZDB-PUB-060503-2; (curved dorsal) kif11<hi486Tg/hi486Tg> ZDB-PUB-040708-1; 1 more
- fapz: (viability) fapz<ta218/ta218> ZDB-PUB-970210-34; (decreased mobility) fapz<tc222/tc222> ZDB-PUB-970210-34; (lethal (sensu genetics)) fapz<ta218/ta218> ZDB-PUB-060503-2; 3 more
- srp54: (decreased size) srp54<sa11820/+> ZDB-PUB-201124-9; (curved) srp54<sa11820/+> ZDB-PUB-201124-9; (dead) srp54<sa11820/sa11820> ZDB-PUB-201124-9; 3 more
- pax2a: (viability) pax2a<ty31a/ty31a> ZDB-PUB-970210-36; (decreased amount) pax2a<szu2/szu2> ZDB-PUB-201002-185; (viability) pax2a<tm243a/tm243a> ZDB-PUB-970210-36; 13 more
- uqcrb: (curved ventral) WT + MO1-uqcrb ZDB-PUB-130313-13
- mfn2: (decreased weight) mfn2<hu3528/hu3528> ZDB-PUB-130712-16; (decreased length) mfn2<hu3528/hu3528> ZDB-PUB-130712-16; (movement behavioral quality) mfn2<hu3528/hu3528> ZDB-PUB-130712-16; 2 more
- klhl41b: (dead) WT + MO2-klhl41b ZDB-PUB-140108-11
- crcp: (decreased amount) crcp<hkz8/hkz8> ZDB-PUB-160507-8; (increased amount) crcp<hkz8/hkz8> ZDB-PUB-160507-8
- slc2a10: (mitochondrion decreased functionality) AB + MO2-slc2a10 ZDB-PUB-111129-35; (decreased length) AB + MO2-slc2a10 ZDB-PUB-111129-35
- cyp2r1: (decreased weight) cyp2r1<ihb153/ihb153> ZDB-PUB-170518-1; (decreased length) cyp2r1<ihb153/ihb153> ZDB-PUB-170518-1; (lipid increased amount) cyp2r1<ihb153/ihb153> ZDB-PUB-170518-1; 1 more
- cfap20dc: (anterior-posterior axis curved) AB + MO1-cfap20dc ZDB-PUB-140821-3
- popdc2: (balance) WT + MO1-popdc2 ZDB-PUB-120202-12; (uncoordinated) WT + MO1-popdc2 ZDB-PUB-120202-12; (circling) WT + MO1-popdc2 ZDB-PUB-120202-12
- klf17: (viability) klf17<uy21/+>; klf17<uy22/+> ZDB-PUB-190929-3
- neb: (dead) neb<sa15371/sa15371> ZDB-PUB-240318-1; (decreased life span) neb<sa15371/sa15371> ZDB-PUB-240318-1; (decreased size) neb<hu2849/hu2849> (AB) ZDB-PUB-120105-28; 16 more
- unm_m577: (shape) unm_m577<m577> (AB) ZDB-PUB-060503-2
- unm_tq221b: (viability) unm_tq221b<tq221b/tq221b> ZDB-PUB-970210-34; (decreased mobility) unm_tq221b<tq221b/tq221b> ZDB-PUB-970210-34
- sum: (unbalanced) sum<tr6/tr6> ZDB-PUB-970210-34
- zin: (lethal (sensu genetics)) zin<te207/te207> ZDB-PUB-060503-2
- adamts18: (decreased amount) AB + MO1-adamts18 ZDB-PUB-191114-1
- invs: (curved ventral) AB/TU + MO2-invs ZDB-PUB-080616-15
- pam: (decreased life span) pam<mbg5/mbg5> ZDB-PUB-180316-2; (dead) pam<mbg5/mbg5> ZDB-PUB-180316-2
- orc6 (origin recognition complex, subunit 6): (decreased length) WT + MO1-orc6 ZDB-PUB-190131-3; (curvature) WT + MO1-orc6 ZDB-PUB-190131-3
- foxe1: (increased amount) foxe1<rdb2/rdb2> (AB) ZDB-PUB-230331-44; (decreased amount) foxe1<rdb2/rdb2> (AB) ZDB-PUB-230331-44; (increased amount) foxe1<rdb2/+> (AB) ZDB-PUB-230331-44; 4 more
- egfl6 (EGF like domain multiple 6): (decreased amount) egfl6<zf774/zf774> (AB) ZDB-PUB-161027-4
- ift54: (increased curvature) AB/TU + MO1-traf3ip1 ZDB-PUB-151022-2; (curved ventral) AB/TU + MO1-traf3ip1 ZDB-PUB-151022-2; (curved ventral) traf3ip1<m649> (AB) ZDB-PUB-990105-3; 6 more
- dry: (lacks all parts of type swim bladder) dry<a64/a64> ZDB-PUB-070409-22; (viability) dry<a64/a64> ZDB-PUB-070409-22
- hes4: (decreased pigmentation) her9<uky2/uky2> ZDB-PUB-200711-8; (decreased size) her9<uky2/uky2> ZDB-PUB-200711-8; (decreased amount) her9<uky2/uky2> ZDB-PUB-200711-8; 3 more
- e2f5 (E2F transcription factor 5): (semi-viable) e2f5<ouc2020/ouc2020> ZDB-PUB-200403-138; (semi-viable) e2f5<ouc2021/ouc2021> ZDB-PUB-200403-138; (semi-viable) e2f5<ouc2019/ouc2019> ZDB-PUB-200403-138
- bcl6aa: (decreased length) bcl6aa<mdu21/mdu21> ZDB-PUB-221118-17; (viability) bcl6aa<mdu21/mdu21> ZDB-PUB-221118-17; (increased amount) bcl6aa<mdu21/mdu21> ZDB-PUB-221118-17; 2 more
- unm_ty202: (curved) unm_ty202<ty202> ZDB-PUB-060503-2; (shape) unm_ty202<ty202> ZDB-PUB-060503-2
- ttn.1: (decreased amount) ttn.1<xu070a/xu070a> ZDB-PUB-161113-4; (increased amount) ttn.1<xu066/xu066> ZDB-PUB-161113-4; (decreased amount) ttn.1<xu071a/xu071a> ZDB-PUB-161113-4; 8 more
- rpz: (anterior-posterior axis curved) rpz<c14/c14> ZDB-PUB-090731-4; (dead) rpz<c14/c14> ZDB-PUB-090731-4
- neurog1: (movement behavioral quality) neurog1<hi1059Tg/hi1059Tg> ZDB-PUB-040708-1; (bent) neurog1<hi1059Tg/hi1059Tg> ZDB-PUB-020521-9; (bent) neurog1<hi1059Tg> ZDB-PUB-060503-2; 1 more
- rrm2b: (dead) AB + MO2-rrm2b ZDB-PUB-201002-63; (decreased life span) AB + MO2-rrm2b ZDB-PUB-201002-63; (decreased life span) AB + MO1-rrm2b ZDB-PUB-201002-63; 1 more
- jade1: (increased curvature) WT + MO1-jade1 ZDB-PUB-120604-8
- pafah1b1b: (curved ventral) WT + MO1-pafah1b1b ZDB-PUB-090807-21; (lethal (sensu genetics)) WT + MO1-pafah1b1b ZDB-PUB-090807-21; (movement quality) WT + MO1-pafah1b1b ZDB-PUB-090807-21
- extl3: (decreased behavioural activity) extl3<tw24/tw24> ZDB-PUB-970210-34; (decreased behavioural activity) extl3<tm4/tm4> ZDB-PUB-970210-34; (lethal (sensu genetics)) extl3<tm70g/tm70g> ZDB-PUB-060503-2; 19 more
- tyro3: (decreased amount) WT + MO1-tyro3 ZDB-PUB-181116-2
- cars1: (decreased size) cars1<sa964/sa964> (TL) ZDB-PUB-120207-1
- cox5ab: (lethal (sensu genetics)) WT + MO1-cox5ab ZDB-PUB-070907-25; (decreased length) WT + MO1-cox5ab ZDB-PUB-070907-25
- fktn: (dead) y1Tg + MO2-fktn ZDB-PUB-110921-31
- grip1: (viability) grip1<mn0078Gt/mn0078Gt> ZDB-PUB-110523-11
- sdf4: (anterior-posterior axis curved ventral) zf565Tg + MO1-sdf4 ZDB-PUB-141112-7; (degree of pigmentation) zf565Tg + MO1-sdf4 ZDB-PUB-141112-7; (degree of pigmentation) zf565Tg + MO2-sdf4 ZDB-PUB-141112-7; 1 more
- mapk9: (decreased length) WT + MO1-mapk9 ZDB-PUB-100625-9
- carm1: (morphology) WT + MO1-carm1 ZDB-PUB-141114-3; (decreased life span) WT + MO1-carm1 ZDB-PUB-141114-3; (decreased length) WT + MO1-carm1 ZDB-PUB-111027-57
- lyve1a: (dead) AB + MO2-lyve1a ZDB-PUB-141209-19
- cep41: (social behavior process quality) AB + MO1-cep41 ZDB-PUB-190122-11
- aqp8a.2: (decreased length) aqp8a.2<zf3698/zf3698> (AB) ZDB-PUB-220727-7; (decreased length) aqp8a.2<zf3700/zf3700> (AB) ZDB-PUB-220727-7; (decreased length) aqp8a.2<zf3699/zf3699> (AB) ZDB-PUB-220727-7
- alcama: (absent) alcama<bns244/bns244> ZDB-PUB-190405-15; (decreased amount) alcama<bns201/bns201> ZDB-PUB-190405-15; (decreased size) WT + MO1-alcama + MO1-tp53 ZDB-PUB-090106-20
- ric1: (decreased length) ric1<m715/m715> (AB) ZDB-PUB-200115-5; (decreased length) ric1<m641/m641> (AB) ZDB-PUB-200115-5; (decreased length) ric1<m713/m713> (AB) ZDB-PUB-970210-31; 1 more
- kirrel2: (decreased length) WT + MO4-kirrel3l ZDB-PUB-111122-36; (increased curvature) WT + MO1-kirrel3l ZDB-PUB-111122-36; (increased curvature) WT + MO4-kirrel3l ZDB-PUB-111122-36; 1 more
- fgfr3: (decreased length) fgfr3<zf3389/zf3389> (AB) ZDB-PUB-200710-20; (decreased amount) fgfr3<zf3388/zf3388> (AB) ZDB-PUB-200710-20; (increased amount) fgfr3<zf3388/zf3388> (AB) ZDB-PUB-200710-20; 4 more
- tspan6 (tetraspanin 6): (migrasome decreased amount) tspan6<tsu10ci/tsu10ci> ZDB-PUB-190803-9; (migrasome decreased amount) TU + MO1-tspan6 ZDB-PUB-190803-9
- sh3pxd2b: (decreased length) sh3pxd2b<zf3422/zf3422> (AB) ZDB-PUB-201126-3; (increased mass density) sh3pxd2b<zf3422/zf3422> (AB) ZDB-PUB-201126-3
- ralbb: (decreased width) WT + MO1-ralbb + MO2-ralbb ZDB-PUB-090429-4
- tph1b: (decreased length) tph1b<pd249/pd249> ZDB-PUB-170817-6; (increased amount) tph1b<f234jy/f234jy> ZDB-PUB-201208-14; (decreased weight) tph1b<pd249/pd249> ZDB-PUB-170817-6
- ltbp1: (decreased length) TU + MO1-ltbp1 ZDB-PUB-220324-9
- greb1l: (decreased life span) greb1l<sa1260/sa1260> ZDB-PUB-170726-13; (viability) greb1l<sa1260/sa1260> ZDB-PUB-170726-13
- atp7b: (increased amount) atp7b<zf3390/zf3390> (TU) ZDB-PUB-200526-5; (copper cation increased amount) atp7b<zf3390/zf3390> (TU) ZDB-PUB-200526-5; (decreased amount) atp7b<zf3390/zf3390> (TU) ZDB-PUB-200526-5; 3 more
- rasgrp4: (lacks all parts of type lymphangioblast cord) y1Tg + MO2-rasgrp4 ZDB-PUB-121206-7; (lacks all parts of type lymphangioblast cord) y1Tg + MO1-rasgrp4 ZDB-PUB-121206-7
- fryl: (anatomical axis decreased length) WT + MO1-fryl ZDB-PUB-151109-1
- rerea: (lethal (sensu genetics)) rerea<tw220c/tw220c> ZDB-PUB-060503-2; (viability) rerea<tw220c/tw220c> ZDB-PUB-970210-29; (lethal (sensu genetics)) rerea<tb210/tb210> ZDB-PUB-060503-2

Phenotype: whole organism
Anatomical structure that is an individual member of Danio rerio.
Identifier: ZFA:0001094
Synonyms: multi-cellular organism
Parent terms: is a anatomical structure
Child terms with annotated genes: male organism (192); female organism (191); compound organ (5034); embryonic structure (906); organism subdivision (4720); anatomical system (6111); portion of organism substance (709); cell (3146)
